Gene set: visual agnosia
Species: Homo sapiens
Database: Harmonizome dataset DISEASES Text-mining Gene-Disease Association Evidence Scores
Description: An agnosia that is a loss of the ability to visually recognize objects. (Human Disease Ontology, DOID_0060155)
Set type: disease
Association: gene-disease associations from automated text-mining of biomedical literature
Measurement: association by text-mining

Genes (10):
LSR, MRI1, NOVA2, ALLC, PSEN1, GAD2, MB, SMUG1, SYP, CYLD
